protein transport into plasma membrane raft
Rattus norvegicus, Gene Ontology annotations

The directed movement of a protein into a plasma membrane raft.

Identifier: GO:0044861
Parent terms: is a protein transport into membrane raft; is a protein localization to plasma membrane raft
Aspect: biological process
Evidence codes: ISO sequence orthology

Genes annotated directly (3):
- Clip1 (CAP-GLY domain containing linker protein 1): acts upstream of or within, ISO
- Tsc2 (TSC complex subunit 2): acts upstream of or within, ISO
- Umod (uromodulin): acts upstream of or within, ISO
